Organism: Rattus norvegicus
Source: Rat Genome Database disease ontology annotations
Evidence codes: ISO sequence orthology

Genes annotated directly (1):
- Cdc20 (cell division cycle 20): ISO from OMIM; ISO from ClinVar PMID:25741868

Disease: oocyte/zygote/embryo maturation arrest 14
An oocyte/zygote/embryo maturation arrest that is characterized by female infertility due to oocyte maturation arrest, fertilization failure, and/or early embryonic arrest and that has material basis in homozygous or compound heterozygous mutation in the CDC20 gene on chromosome 1p34.2.
Identifier: DOID:0061316
Synonyms: oocyte maturation defect 14; OOMD14; OZEMA14
Parent terms: is a autosomal recessive disease; is a oocyte/zygote/embryo maturation arrest; is a Female Infertility
